Organism: Homo sapiens
Source: Gene Ontology annotations
Aspect: cellular component
Evidence codes: IBA biological aspect of ancestor

Genes annotated directly (1):
- HAUS8 (HAUS augmin like complex subunit 8): is active in, IBA

GO term: nuclear microtubule
Any microtubule in the nucleus of a cell.
Identifier: GO:0005880
Parent terms: is a microtubule; part of nucleus
